GO term: Rad6-Rad18 complex
Species: Mus musculus
Database: Gene Ontology annotations
Description: A ubiquitin ligase complex found to be involved in post-replicative bypass of UV-damaged DNA and UV mutagenesis. In S. cerevisiae, the complex contains the ubiquitin conjugating enzyme Rad6 and Rad18, a protein containing a RING finger motif and a nucleotide binding motif. The yeast Rad6-Rad18 heterodimer has ubiquitin conjugating activity, binds single-stranded DNA, and possesses single-stranded DNA-dependent ATPase activity.
Identifier: GO:0097505
Parent terms: is a ubiquitin ligase complex
Aspect: cellular component
Evidence codes: IBA biological aspect of ancestor

Genes annotated directly (1):
- Rad18 (RAD18 E3 ubiquitin protein ligase): part of, IBA
